Organism: Homo sapiens
Source: Alliance of Genome Resources disease annotations
Evidence codes: IAGP association of genotype and phenotype; IEA electronic annotation; IEP expression pattern

Associated genes (6):
- CSF3R (colony stimulating factor 3 receptor): marker, IEP PMID:11110716 | implicated via orthology, IEA based on csf3r (Dre) | implicated, IAGP PMID:16985178
- DBF4 (DBF4-CDC7 kinase regulatory subunit): implicated via orthology, IEA based on DBF4 (Sce)
- DBF4B (DBF4B-CDC7 kinase regulatory subunit): implicated via orthology, IEA based on DBF4 (Sce)
- ELANE (elastase, neutrophil expressed): implicated, IAGP PMID:24616599; IAGP PMID:21425445; IAGP PMID:10581030 | marker, IEP PMID:19620402
- GFI1 (growth factor independent 1 transcriptional repressor): implicated via orthology, IEA based on Gfi1 (Mmu)
- HAX1 (HCLS1 associated protein X-1): implicated via orthology, IEA based on hax1 (Dre)

Associated genes: implicated, IAGP (4):
COPZ1 SEC61A1 CLPB SRP68

Further genes annotated to more specific terms (6):
- JAGN1 (jagunal vesicle mediated transporter 1)
- CXCR2 (C-X-C motif chemokine receptor 2)
- WAS (WASP actin nucleation promoting factor)
- SRP54 (signal recognition particle 54)
- G6PC3 (glucose-6-phosphatase catalytic subunit 3)
- VPS45 (vacuolar protein sorting 45 homolog)

Disease: severe congenital neutropenia
A neutropenia characterized by a maturation arrest of granulopoiesis at the level or promyelocytes and early onset of severe bacterial infections.
Identifier: DOID:0050590
Synonyms: congenital neutropenia; primary neutropenia; severe infantile genetic agranulocytosis; severe infantile genetic neutropenia
Parent terms: is a physical disorder; is a neutropenia
Child terms with annotated genes: severe congenital neutropenia 13 (1); X-linked severe congenital neutropenia (1); severe congenital neutropenia 7 (1); autosomal dominant severe congenital neutropenia (3); severe congenital neutropenia 5 (1); severe congenital neutropenia 3 (1); severe congenital neutropenia 6 (1); severe congenital neutropenia 4 (1)
